Organism: Mus musculus
Source: miEAA, miRBase Seed family mature

microRNAs (1):
- mmu-miR-694

microRNA set: UGAAAAU
